microRNA set: TIA1
Species: Homo sapiens
Database: miEAA, miRTarBase mature

microRNAs (7):
hsa-miR-1229-3p, hsa-miR-15a-5p, hsa-miR-16-5p, hsa-miR-19a-5p, hsa-miR-26b-5p, hsa-miR-331-3p, hsa-miR-33a-5p
